# alae of collagen and cuticulin-based cuticle extracellular matrix

Organism: Caenorhabditis elegans
Source: Gene Ontology annotations
Aspect: cellular component
Evidence codes: IDA direct assay

Raised, thickened cuticular ridges that run longitudinally, and in parallel, along the left and right sides of the animal. The alae lie above the hypodermal cells known as the lateral seam cells. In C. elegans, alae are produced in L1 larvae, dauer larvae and adult stage animals, where they consist of three, five, and three ridges of distinct morphology, respectively.

Genes annotated directly (2):
- col-19 (Cuticle collagen 19): located in, IDA (existence overlaps WBls:0000057; existence overlaps WBls:0000056) PMID:12619137; IDA PMID:16254074
- cut-6 (Cuticlin-6): located in, IDA PMID:12921736

Identifier: GO:0060111
Parent terms: is a cellular anatomical structure; part of cuticular extracellular matrix
